spinal cord association neuron differentiation
Homo sapiens, Harmonizome dataset GO Biological Process Annotations

The process in which neuroepithelial cells in the neural tube acquire specialized structural and/or functional features of association neurons. Association neurons are cells located in the dorsal portion of the spinal cord that integrate sensory input. Differentiation includes the processes involved in commitment of a cell to a specific fate. (Gene Ontology, GO_0021527)

Link: http://amigo.geneontology.org/amigo/term/GO:0021527
Set type: biological process
Association: gene-biological process associations from curated gene annotations
Measurement: association by literature curation

Genes (14):
- LHX5 (LIM homeobox 5)
- PAX3 (paired box 3)
- PAX7 (paired box 7)
- LMO4 (LIM domain only 4)
- WNT3A (Wnt family member 3A)
- GDF7 (growth differentiation factor 7)
- WNT1 (Wnt family member 1)
- ASCL1 (achaete-scute family bHLH transcription factor 1)
- GSX1 (GS homeobox 1)
- LHX1 (LIM homeobox 1)
- LHX3 (LIM homeobox 3)
- TAL1 (TAL bHLH transcription factor 1, erythroid differentiation factor)
- GSX2 (GS homeobox 2)
- MDGA1 (MAM domain containing glycosylphosphatidylinositol anchor 1)
